Organism: Homo sapiens
Source: GeneSigDB
Tissue: sarcoma
Study organism: Human
Platform: N/A
Source paper: PMID 20581836, TableS21

Genes (62):
- ANLN (anillin, actin binding protein)
- ASPM (assembly factor for spindle microtubules)
- AURKA (aurora kinase A)
- AURKB (aurora kinase B)
- BIRC5 (baculoviral IAP repeat containing 5)
- BORA (BORA aurora kinase A activator)
- BUB1 (BUB1 mitotic checkpoint serine/threonine kinase)
- BUB1B (BUB1 mitotic checkpoint serine/threonine kinase B)
- CCNA2 (cyclin A2)
- CCNB1 (cyclin B1)
- CCNB2 (cyclin B2)
- CDC20 (cell division cycle 20)
- CDC6 (cell division cycle 6)
- CDC7 (cell division cycle 7)
- CDCA2 (cell division cycle associated 2)
- CDCA3 (cell division cycle associated 3)
- CDCA8 (cell division cycle associated 8)
- CENPA (centromere protein A)
- CENPE (centromere protein E)
- CENPL (centromere protein L)
- CEP55 (centrosomal protein 55)
- CHEK1 (checkpoint kinase 1)
- CKS2 (CDC28 protein kinase regulatory subunit 2)
- ECT2 (epithelial cell transforming 2)
- ESPL1 (extra spindle pole bodies like 1, separase)
- FBXO5 (F-box protein 5)
- FOXM1 (forkhead box M1)
- H2AX (H2A.X variant histone)
- HP1BP3 (heterochromatin protein 1 binding protein 3)
- KIF11 (kinesin family member 11)
- KIF14 (kinesin family member 14)
- KIF15 (kinesin family member 15)
- KIF18A (kinesin family member 18A)
- KIF20A (kinesin family member 20A)
- KIF23 (kinesin family member 23)
- KIF2C (kinesin family member 2C)
- KIF4A (kinesin family member 4A)
- KIFC1 (kinesin family member C1)
- MAD2L1 (mitotic arrest deficient 2 like 1)
- MCM2 (minichromosome maintenance complex component 2)
- MCM7 (minichromosome maintenance complex component 7)
- MELK (maternal embryonic leucine zipper kinase)
- NCAPH (non-SMC condensin I complex subunit H)
- NDE1 (nudE neurodevelopment protein 1)
- NEK2 (NIMA related kinase 2)
- NUF2 (NUF2 component of NDC80 kinetochore complex)
- OIP5 (Opa interacting protein 5)
- PBK (PDZ binding kinase)
- PLK4 (polo like kinase 4)
- PRC1 (protein regulator of cytokinesis 1)
- PTTG1 (PTTG1 regulator of sister chromatid separation, securin)
- RAD51AP1 (RAD51 associated protein 1)
- RNASEH2A (ribonuclease H2 subunit A)
- RRM2 (ribonucleotide reductase regulatory subunit M2)
- SGO2 (shugoshin 2)
- SMC2 (structural maintenance of chromosomes 2)
- SPAG5 (sperm associated antigen 5)
- TOP2A (DNA topoisomerase II alpha)
- TPX2 (TPX2 microtubule nucleation factor)
- TRIP13 (thyroid hormone receptor interactor 13)
- TTK (TTK protein kinase)
- ZWINT (ZW10 interacting kinetochore protein)

Signature: Sarcoma_Chibon10_67genes_genomeComplexityPredictor
SuppTable 2. GO analysis of significantly differentially expressed probesets in the t-tests according to histological grade (a) and number of CGH imbalances (b). Selected pathways are indicated in bold (P < 10-5). Note that among the 8 pathways significantly related to histological grade  7 are also involved in chromosomal complexity observed by CGH. This likely means that the biological mechanisms involved in tumor aggressiveness are very close to those related to genome complexity.
